Organism: Mus musculus
Source: miEAA, GO Annotations indirect mature

microRNAs (10):
mmu-miR-298-5p, mmu-miR-151-3p, mmu-miR-139-5p, mmu-miR-3969, mmu-miR-541-5p, mmu-miR-3079-3p, mmu-miR-3971, mmu-miR-3105-5p, mmu-miR-411-5p, mmu-miR-5133

microRNA set: pICln-Sm protein complex (GO:0034715)
